GO term: somite development
Species: Bos taurus
Database: Gene Ontology annotations
Description: The progression of a somite from its initial formation to the mature structure. Somites are mesodermal clusters that are arranged segmentally along the anterior posterior axis of an embryo.
Identifier: GO:0061053
Parent terms: is a epithelium development; part of embryo development
Child terms with annotated genes: somitogenesis (13); myotome development (2); sclerotome development (1)
Aspect: biological process
Evidence codes: IEA electronic annotation

Genes annotated directly: involved in, IEA (6):
- PTCH1 (patched 1)
- FRZB (frizzled related protein)
- SMO (smoothened, frizzled class receptor)
- LOXL3 (lysyl oxidase like 3)
- IHH (Indian hedgehog signaling molecule)
- SHH (sonic hedgehog signaling molecule)

Further genes annotated to more specific terms (16):
COBL, CRB2, DLL1, FOXB1, FOXC1, FOXC2, LFNG, MESP1, MESP2, NKX3-1, PAX1, PLXNA2, SEMA3C, SIX1, SIX4, TBX18
